Organism: Macaca mulatta
Source: Gene Ontology annotations
Aspect: molecular function
Evidence codes: IBA biological aspect of ancestor; IEA electronic annotation

Genes annotated directly (1):
- NANP (N-acetylneuraminic acid phosphatase): enables, IBA; IEA

GO term: N-acylneuraminate-9-phosphatase activity
Catalysis of the reaction: N-acylneuraminate 9-phosphate + H2O = N-acylneuraminate + phosphate.
Identifier: GO:0050124
Parent terms: is a phosphatase activity
